# ATP10B

Organism: Homo sapiens
Source: miEAA, miRTarBase mature

microRNAs (2):
hsa-miR-148b-3p hsa-miR-335-5p
